PMC7591509 F4
Homo sapiens, Enrichr library PFOCR Pathways 2023

Study: PMC7591509
Set type: genes read from a pathway figure of a published paper
Resource: https://pfocr.wikipathways.org/

Genes (9):
- LTA (lymphotoxin alpha)
- ALOX12 (arachidonate 12-lipoxygenase, 12S type)
- PTGES (prostaglandin E synthase)
- PGD (phosphogluconate dehydrogenase)
- ALOX5 (arachidonate 5-lipoxygenase)
- TBXAS1 (thromboxane A synthase 1)
- ALOX15 (arachidonate 15-lipoxygenase)
- PTGDS (prostaglandin D2 synthase)
- LTB (lymphotoxin beta)
